Organism: Mus musculus
Source: Gene Ontology annotations
Aspect: biological process
Evidence codes: IBA biological aspect of ancestor; IEA electronic annotation; IMP mutant phenotype; ISO sequence orthology; ISS sequence or structural similarity

Genes annotated directly (12):
- Prkn (parkin RBR E3 ubiquitin protein ligase): involved in, ISS; IEA; ISO
- Cdkn2a (cyclin dependent kinase inhibitor 2A): involved in, ISO
- Slc25a46 (solute carrier family 25, member 46): acts upstream of or within, IMP PMID:28934388
- Fbxo7 (F-box protein 7): involved in, ISS; IEA; ISO
- Pink1 (PTEN induced putative kinase 1): involved in, ISS; IBA; IEA; ISO
- Atg7: acts upstream of or within, IMP (occurs in non-terminally differentiated osteoblast) PMID:23981124
- Fbxl4 (F-box and leucine-rich repeat protein 4): acts upstream of or within, IMP PMID:32525278; ISO PMID:32525278 | involved in, IEA
- Cisd2 (CDGSH iron sulfur domain 2): involved in, IMP PMID:19451219; IBA
- Usp30 (ubiquitin specific peptidase 30): involved in, ISO
- Map1lc3a (microtubule-associated protein 1 light chain 3 alpha): acts upstream of or within, ISO
- Fundc1 (FUN14 domain containing 1): acts upstream of or within, ISO | involved in, ISS; IBA; IEA; ISO
- Capn10 (calpain 10): involved in, ISO

Genes annotated directly: involved in, IBA (10):
Atg12, Atg2a, Atg2b, Atg3, Fundc2, Rb1cc1, Wdr45, Wdr45b, Wipi1, Wipi2

Further genes annotated to more specific terms (55):
Abi2, Ambra1, Arfip2, Arhgap26, Atg10, Atg13, Atg14, Atg4a, Atg4b, Atg4c, Atg4d, Atg5, Atg9a, Atg9b, Bcl2l13, Becn1, Becn2, Bnip3, Clec16a, Dele1, Dram1, Eif2ak1, Eif2s1, Gabarap, Gabarapl1,
Gabarapl2, Gba1, Hdac6, Lrba, Map1lc3b, Mfn2, Nipsnap1, Nipsnap2, Nipsnap3a, Nipsnap3b, Ogt, Oma1, Optn, Phb2, Pptc7, Rbx1, Retreg1, Rimoc1, Smurf1, Snx30, Snx7, Spata18, Spata33, Sqstm1, Timm23,
Ubxn6, Ulk1, Ulk2, Ulk3, Vcp

GO term: autophagy of mitochondrion
The autophagic process in which mitochondria are delivered to a type of vacuole and degraded in response to changing cellular conditions.
Identifier: GO:0000422
Parent terms: is a autophagy
Child terms with annotated genes: mitophagy (60); mitophagy by internal vacuole formation (1)
